Organism: Mus musculus (genes given as human orthologs)
Source: Harmonizome dataset ChEA Transcription Factor Binding Site Profiles
Set type: transcription factor binding site profile
Association: gene-transcription factor binding site profile associations from low-throughput or high-throughput transcription factor functional studies
Measurement: association by data aggregation

Genes (117):
ACSM1, ADAM12, ADAMTSL1, ADD3, AHDC1, ASB15, ASPSCR1, ASXL1, AXDND1, BAG1, BCL2L10, C1orf115, C1RL, CACNB4, CAMK1D, CCDC148, CCDC159, CCDC6, CCDC91, CEP78, CHIT1, CHN1, CREB3L2, CSNK1G1, CTCF,
CTNNAL1, CWC22, CYGB, DAB2IP, DAZAP2, DCDC2, DIS3L2, DNMT3A, DPP6, DYNLRB1, EIF3J, EPC1, FAM53A, FAM53B, FHIT, FKBP15, GALNT6, GLB1L, HACD2, HSP90B1, IFT80, IL1RAPL2, ITGA9, KDR, KHK,
KIF15, LHPP, LONRF1, LRRC2, LRRC7, LTBP4, MAD1L1, MAPRE3, MBNL2, MCM10, MCTP1, METTL15, MIGA2, MTR, MYB, MYCBPAP, NALCN, NEK11, NFX1, NPAS2, NPAT, NR3C1, NUCLEOLIN, OFCC1, OSBPL1A,
PCCB, PDIA5, PGM5, PHC3, PHETA2, PIGR, PSMD14, PTAR1, PYCR3, RAB11FIP3, ROBO2, RTEL1, RYR1, SARNP, SF3A3, SLC25A12, SLC2A9, SLC30A8, SLC9C1, SLMAP, SNHG14, SNORD82, SORCS1, SPAG6, STAMBPL1,
SUGCT, SYT9, TENM4, TFAP4, TIA1, TMED10, TOMM70, TPD52L1, TRAPPC9, TRHDE, TRIO, TSC22D1, TSSK1B, TXNRD3, UBE2F, UPF2, ZNF423

Gene set: PRDM16-22522345-PALATE_MESENCHYMAL-MOUSE
Study: PMID:22522345
